Organism: Drosophila melanogaster
Source: Gene Ontology annotations
Aspect: biological process
Evidence codes: IBA biological aspect of ancestor; ISS sequence or structural similarity

Genes annotated directly (2):
- ple (pale): involved in, IBA
- Ptr (Patched-related): involved in, ISS

Further genes annotated to more specific terms (167):
14-3-3zeta 2mit 5-HT1A Abl Adf1 AdoR AGO1 amn Ank2 aPKC Appl arm armi arr aru ATP6AP2 Atx2 be Blos1 BOD1 brp bs bsk Btk CaMKII
CanA1 CASK CenG1A cer CG10375 CG1910 CG4612 CG5541 cher chico CrebB CRMP dbr Ddc dikar dnc dome Dop1R1 Dop2R DopEcR drk drl Dysb eag eas
ebo EcR Egfr Elp1 Elp3 Ent2 fabp Fas2 Fmr1 for FoxP futsch G9a Gad1 Galphas Gba1a Gba1b Gclm gish Gld2 gry HDAC4 hiw Hn hop
Inx6 Inx7 kis klg kra Krn lilli mbm MCU me31B meng mGluR MICU1 mil mir-276a mir-980 mld mnb Mob2 mol mura N nemy neur Nf1
Nipped-B Nmdar1 Nmdar2 Nrx-1 Nsun2 Oamb orb2 Orc3 osk per Phm Pink1 Pka-C1 Pka-R1 Pka-R2 Pkc98E Pp1-87B PQBP1 prt Psn pst Ptp10D pum pxb Rac1
Rbfox1 rg Rgk1 rsh rut S6kII Sap47 Scamp scb scrib sgg Sh Shal shi sick simj SLC22A Socs36E spi spoon sra Src64B ss Stat92E stau
Su(H) svr Syn Tbh teq Tob Tomosyn trp Ube3a uex upd1 vn vsg w wcy wg wnd

GO term: cognition
The operation of the mind by which an organism becomes aware of objects of thought or perception; it includes the mental activities associated with thinking, learning, and memory.
Identifier: GO:0050890
Parent terms: is a nervous system process
Child terms with annotated genes: learning or memory (167)
